GO term: heart looping
Species: Sus scrofa
Database: Gene Ontology annotations
Description: The tube morphogenesis process in which the primitive heart tube loops asymmetrically. This looping brings the primitive heart chambers into alignment preceding their future integration. Heart looping begins with dextral-looping and ends when the main regional divisions of the mature heart and primordium of the great arterial trunks become established preceding septation.
Identifier: GO:0001947
Synonyms: cardiac looping
Parent terms: is a embryonic heart tube morphogenesis; part of determination of heart left/right asymmetry
Aspect: biological process
Evidence codes: IBA biological aspect of ancestor; IEA electronic annotation; ISS sequence or structural similarity

Genes annotated directly (3):
- TBX20 (T-box transcription factor 20): involved in, IBA
- MEF2C (myocyte enhancer factor 2C): involved in, ISS
- CCDC40 (coiled-coil domain 40 molecular ruler complex subunit): involved in, IBA; IEA

Genes annotated directly: involved in, IEA (15):
- APLNR (apelin receptor)
- ASB2 (ankyrin repeat and SOCS box containing 2)
- DLL1 (delta like canonical Notch ligand 1)
- DNAAF1 (dynein axonemal assembly factor 1)
- DVL1 (dishevelled segment polarity protein 1)
- DVL2 (dishevelled segment polarity protein 2)
- ENG (endoglin)
- FOXH1 (forkhead box H1)
- GATA4 (GATA binding protein 4)
- IHH (Indian hedgehog signaling molecule)
- MESP1 (mesoderm posterior bHLH transcription factor 1)
- NOTCH1 (notch receptor 1)
- NPHP3 (nephrocystin 3)
- SMO (smoothened, frizzled class receptor)
- VANGL2 (VANGL planar cell polarity protein 2)
